# Sexual Dysfunctions, Psychological

Organism: Homo sapiens
Source: Enrichr library PhenGenI Association 2021
Set type: genes mapped to variants associated with a trait
Resource: https://www.ncbi.nlm.nih.gov/gap/phegeni

Genes (17):
ADAMTS19, ARHGEF18, EPC1, HTR1E, LIMD1-AS1, LINC01550, LINC02914, LOC102031319, MAGI2, MDGA2, NDUFA5P9, PGAM1P5, PVALB, RPS6P24, SACM1L, SYF2P1, USP44
